ZNF512B (zinc finger protein 512B)
Homo sapiens, ChEA3 tissue library, skin

Content: genes co-expressed with the factor in samples of this tissue

Co-expressed genes (300):
NEURL4, ANAPC2, PCNX3, TMEM259, TAOK2, INPPL1, CIC, SIN3B, TELO2, ARFGAP1, MTA1, SYMPK, RHOT2, HGS, NDOR1, SNRNP70, CCAR2, REXO1, FZR1, LLGL1, STRN4, ZNF865, INO80E, INTS1, U2AF2,
SCAF1, RAVER1, SRRT, ACIN1, ATXN7L3, GLYR1, CAPN15, AKT2, PLXNB2, BTBD2, EDC4, PFKL, TBC1D9B, KMT2B, ATN1, SF3A2, ZC3H7B, PPP6R1, NDST1, ATXN2L, PRRC2A, AP2A1, CLASRP, BAG6, HDAC10,
KHSRP, PPP1R12C, DCAF15, FAAP100, PIEZO1, UBTF, UPF1, PHRF1, CARM1, CSNK1G2, MLLT1, FLNA, PRKACA, WIZ, PTBP1, PRKCSH, SF1, STARD3, CNOT3, CALM3, EML3, MBD3, ANKRD52, OGFR, MED25,
CPSF7, CPSF1, PPP1R9B, WDR6, RAB35, NLGN2, CIZ1, GANAB, NELFB, SART1, PPP5C, SGSM2, USP20, MED24, GNA11, NACC1, ACTN4, RTEL1-TNFRSF6B, ARHGDIA, SUN2, RAB11FIP3, DNM2, USP19, CLUH, HIRA,
USP5, RALY, HCFC1, SCYL1, LZTS2, ZNF316, SUPT5H, SLC38A10, CLPTM1, LSM14B, PTOV1, ZNF653, DDX54, SZRD1, CACTIN, LMF2, ADD1, TNPO2, LASP1, TAF6L, PTPN23, ABCA2, ZMIZ2, PRPF19, INF2,
KLC2, GBF1, TYK2, EIF4G1, SUPT6H, SCRIB, GNB2, PPP1R16A, RABL6, ABL1, FKBP8, RTEL1, CASKIN2, RP11-603B24.2, ATP13A1, PSMD3, ABHD17A, TP53I13, RAB5C, SMG5, MED16, DGKZ, ZC3H3, ARHGAP33, SBF1,
LMNB2, MGRN1, MAPK8IP3, MAPKAPK2, BCAR1, KAT2A, POLD1, LRFN4, RANBP3, AKT1S1, CTB-50L17.10, MIB2, FBXL19, TRAF7, NCOR2, RAI1, AKT1, XAB2, KLHL17, NUCB1, CEP131, MTA2, TMEM250, GALNT2, LZTR1,
RANGAP1, PKD1, TNRC18, HSF1, RNF40, PIK3R2, TMEM184B, CDC37, ZDHHC8, CHERP, EPN1, LIME1, DMPK, TEPSIN, RAB1B, TRABD, SNAPC4, CDC42BPB, HNRNPUL1, PLCB3, PACS1, HNRNPUL2-BSCL2, GNAI2, SF3A1, PPP6R2,
RP11-1212A22.1, CSNK1D, PNPLA2, TAF1C, MAST2, MEGF8, PLCG1, VARS1, SKIC2, PTMS, TRPC4AP, SPATA25, CDH24, SGTA, MGAT4B, TRIM28, POLRMT, CORO1B, CFL1, PKD1P1, STK11, SDF4, SLC4A2, SH2B1, MYBBP1A,
FBRS, WDTC1, ATAD3A, DHX38, TMEM94, TAB1, NCLN, RECQL4, MIGA2, SORBS3, MYO1C, E2F4, CDK16, ARHGEF1, LRP5, ADCY3, SBNO2, RAB11B, DAG1, CUEDC1, DLG4, RP11-958N24.1, MAF1, RRBP1, DHX37,
RBM42, DGCR2, RPTOR, NISCH, PES1, CENPB, LRRC45, DAZAP1, GSK3A, GIGYF1, DLST, ZNF598, EXOC7, SCAP, ENGASE, ZC3H18, P4HB, XPO6, FBF1, WDR5, MAZ, SENP3, SLC12A4, SEPTIN9, BRF1,
CHMP1A, CMTR1, CHPF2, SMARCB1, IRF2BP1, SF3B2, CDC42EP1, GAK, KIF7, INTS11, CLPTM1L, PIGQ, PTK7, GCN1, BAHD1, ZDHHC18, ADCY6, EWSR1, EVI5L, GGT7, UBA1, SETD1A, TRMT2A, DHX34, ERF
